Transcription factor: IRX2 (iroquois homeobox 2)
Organism: Homo sapiens
Source: DoRothEA, low-confidence levels D and E
Confidence scale: A (highest, curated) to E (lowest, predicted from motifs or co-expression)

Confidence E, positive mode of regulation (93):
AP1M2 ARFGEF3 ARX BAIAP2L1 BARX2 C1orf210 C6orf132 CAPN12 CCNO CD164L2 CD24 CDC42BPG CDH1 CELSR1 CHGA CNFN CNKSR1 CNTN6 CXADR DMKN DSP DTNB DUOX1 ELMO3 EPB41
EPCAM EPHA1 EPS8L1 ERBB4 ESRP1 ESRP2 FAM167A FGFR3 FOXA1 GABRE GALNT3 GCNT2 GNG4 GPRIN2 HOOK2 HSBP1L1 IL22RA1 IRF6 IRX1 IRX2-DT IRX3 IRX4 IRX5 ISL1 KLC3
KRTCAP3 LAMB3 LAMC2 LARGE2 LCN12 MAB21L4 MAL2 MAP7 MARVELD2 MSLN MUC15 MUC5B NEDD4L OCIAD2 OVOL2 PIP5KL1 PITX2 PKP1 PKP3 PLPP2 PROSER2 PRSS22 PTPN3 RAB25 RHPN2
RIMS2 RORC SBK1 SCNN1B SH2D3A SLC28A3 SPINT1 SPINT2 SPTBN2 TFAP2C TMEM125 TMEM139 TMEM184A TMEM61 TRAF4 TRPV4 TSPAN1 XDH
